Disease: multiple endocrine neoplasia type 4
Species: Homo sapiens
Database: Rat Genome Database disease ontology annotations
Description: A multiple endocrine neoplasia that is characterized by hyperparathyroidism and multiple endocrine tumors and that has material basis in mutations in the CDKN1B gene on chromosome 12p13 resulting in a reduction in the amount of functional p27 tumor suppressor protein which allows cells to grow and divide unchecked.
Identifier: DOID:0080137
Synonyms: MEN4; multiple endocrine neoplasia, type IV
Parent terms: is a autosomal dominant disease; is a multiple endocrine neoplasia
Evidence codes: EXP inferred from experiment; IAGP association of genotype and phenotype

Genes annotated directly (1):
- CDKN1B (cyclin dependent kinase inhibitor 1B): EXP from CTD; IAGP from ClinVar; IAGP from OMIM; 18 more
